Congenital onset (part 3 of 4)
Homo sapiens, Human Phenotype Ontology gene annotations

A phenotypic abnormality that is present at birth.

Identifier: HP:0003577
Synonyms: Onset at birth; Symptoms present at birth
Parent terms: is a Onset

Genes with this phenotype in their diseases, continued:
- SPIN4: Lui-Jee-Baron syndrome (OMIM:301114, 1/1)
- TRPS1 (transcriptional repressor GATA binding 1): trichorhinophalangeal syndrome, type III (OMIM:190351, 2/2)
- GDF5: acromesomelic dysplasia 2A (OMIM:200700, 1/1)
- CD164: autosomal dominant nonsyndromic hearing loss 66 (OMIM:616969)
- FZD2: autosomal dominant omodysplasia (OMIM:164745, 2/2)
- AR (androgen receptor): Hypospadias 1, X-Linked (OMIM:300633, 2/2)
- ABCB6 (ATP binding cassette subfamily B member 6 (LAN blood group)): microphthalmia, isolated, with coloboma 7 (OMIM:614497, 8/8)
- TSHR: hypothyroidism due to TSH receptor mutations (OMIM:275200, 3/3)
- DSG1: severe dermatitis-multiple allergies-metabolic wasting syndrome (OMIM:615508, 3/3)
- NRIP1: congenital anomalies of kidney and urinary tract 3 (OMIM:618270, 1/7)
- CNTNAP1: congenital hypomyelinating neuropathy 3 (OMIM:618186, 3/3)
- IRX5 (iroquois homeobox 5): craniofacial dysplasia - osteopenia syndrome (OMIM:611174, 2/2)
- KIF5A: myoclonus, intractable, neonatal (OMIM:617235, 2/2)
- RPS10: Diamond-Blackfan anemia 9 (OMIM:613308, 1/4)
- TPM2: congenital myopathy 23 (OMIM:609285, 4/9)
- EXTL3: immunoskeletal dysplasia with neurodevelopmental abnormalities (OMIM:617425, 14/15)
- COQ7: primary coenzyme Q10 deficiency 8 (OMIM:616733)
- TNNT1: nemaline myopathy 5B, autosomal recessive, childhood-onset (OMIM:620386, 1/4)
- VPS33B: keratoderma-ichthyosis-deafness syndrome, autosomal recessive (OMIM:620009, 1/3); arthrogryposis, renal dysfunction, and cholestasis 1 (OMIM:208085)
- FANCF: Fanconi anemia complementation group F (OMIM:603467, 3/3)
- PRKACA: cardioacrofacial dysplasia 1 (OMIM:619142)
- PCDHGC4: neurodevelopmental disorder with poor growth and skeletal anomalies (OMIM:619880)
- KY (kyphoscoliosis peptidase): myofibrillar myopathy 7 (OMIM:617114, 2/2)
- TBCD: early-onset progressive diffuse brain atrophy-microcephaly-muscle weakness-optic atrophy syndrome (OMIM:617193, 2/8)
- MYH2: myopathy, proximal, and ophthalmoplegia (OMIM:605637, 1/1)
- JPH1: congenital myopathy 25 (OMIM:620964, 4/4)
- TSPEAR: autosomal recessive nonsyndromic hearing loss 98 (OMIM:614861, 3/3)
- AARS1: developmental and epileptic encephalopathy, 29 (OMIM:616339, 11/13)
- ELN: cutis laxa, autosomal dominant 1 (OMIM:123700, 3/3)
- KARS1: leukoencephalopathy, progressive, infantile-onset, with or without deafness (OMIM:619147, 7/7)
- POP1 (POP1 ribonuclease P/MRP subunit): anauxetic dysplasia 2 (OMIM:617396, 2/2)
- LZTFL1: Bardet-Biedl syndrome 17 (OMIM:615994, 2/2)
- MTMR14: autosomal dominant centronuclear myopathy (OMIM:160150, 2/3)
- ARL2: microcornea, rod-cone dystrophy, cataract, and posterior staphyloma 1 (OMIM:619082, 4/4)
- POLR1D: Treacher Collins syndrome 2 (OMIM:613717, 2/4)
- VAX1: microphthalmia, syndromic 11 (OMIM:614402, 1/1)
- ORC6: Meier-Gorlin syndrome 3 (OMIM:613803, 3/3)
- CDC6: Meier-Gorlin syndrome 5 (OMIM:613805, 1/1)
- COL17A1: junctional epidermolysis bullosa, non-Herlitz type (OMIM:226650, 3/3); epidermolysis bullosa, junctional 4, intermediate (OMIM:619787, 2/2)
- GJA8: cataract 1 multiple types (OMIM:116200, 10/10)
- STRC: Deafness-Infertility Syndrome (OMIM:611102, 10/10)
- MARK3: visual impairment and progressive phthisis bulbi (OMIM:618283, 3/3)
- EMILIN1: arterial tortuosity-bone fragility syndrome (OMIM:620908, 1/6)
- HNRNPR: neurodevelopmental disorder with dysmorphic facies and skeletal and brain abnormalities (OMIM:620073, 5/5)
- CIROP: visceral heterotaxy 12 (OMIM:619702, 21/21)
- ITGA6: epidermolysis bullosa, junctional 6, with pyloric atresia (OMIM:619817, 2/2); junctional epidermolysis bullosa with pyloric atresia (OMIM:226730, 2/2)
- MINAR2: hearing loss, autosomal recessive 120 (OMIM:620238, 11/11)
- ATCAY: Cayman type cerebellar ataxia (OMIM:601238)
- OFD1: orofaciodigital syndrome I (OMIM:311200, 7/7); Joubert syndrome 10 (OMIM:300804, 8/8); Simpson-Golabi-Behmel syndrome type 2 (OMIM:300209, 2/3)
- EP300: Rubinstein-Taybi syndrome due to EP300 haploinsufficiency (OMIM:613684, 2/4); Rubinstein-Taybi syndrome due to CREBBP mutations (OMIM:180849, 6/6)
- DOCK6 (dedicator of cytokinesis 6): Adams-Oliver syndrome 2 (OMIM:614219, 2/2)
- RRM2B: mitochondrial DNA depletion syndrome 8a (OMIM:612075, 2/7)
- CC2D2A: retinitis pigmentosa 93 (OMIM:619845, 1/3); COACH Syndrome 2 (OMIM:619111, 1/1)
- SOX18: hypotrichosis-lymphedema-telangiectasia-renal defect syndrome (OMIM:137940, 11/15)
- PKHD1L1: autosomal recessive nonsyndromic hearing loss 124 (OMIM:620794, 4/4)
- HOXC13: ectodermal dysplasia 9, hair/nail type (OMIM:614931, 6/6)
- MAP3K7: cardiospondylocarpofacial syndrome (OMIM:157800, 6/6)
- MED23: intellectual developmental disorder, autosomal recessive 18, with or without epilepsy (OMIM:614249, 2/2)
- LBR: regressive spondylometaphyseal dysplasia (OMIM:618019, 3/3)
- RAD51: Fanconi anemia complementation group R (OMIM:617244, 1/1)
- ARMC9: Joubert syndrome 30 (OMIM:617622)
- SUMO1: orofacial cleft 10 (OMIM:613705, 1/1)
- PEX14: peroxisome biogenesis disorder 13A (Zellweger) (OMIM:614887, 1/1)
- NR1H4: cholestasis, progressive familial intrahepatic, 5 (OMIM:617049, 1/4)
- TMEM70: mitochondrial complex V (ATP synthase) deficiency, nuclear type 2 (OMIM:614052, 35/35)
- COL6A2: Ullrich congenital muscular dystrophy 1B (OMIM:620727, 2/3)
- BRD4 (bromodomain containing 4): Cornelia de Lange syndrome 6 (OMIM:620568, 4/16)
- GOSR2: muscular dystrophy, congenital, with or without seizures (OMIM:620166, 1/1)
- VPS35L: Ritscher-Schinzel syndrome 3 (OMIM:619135, 2/2)
- SMG9: heart and brain malformation syndrome (OMIM:616920, 3/3); NEURODEVELOPMENTAL DISORDER WITH INTENTION TREMOR, PYRAMIDAL SIGNS, DYSPRAXIA, AND OCULAR ANOMALIES (OMIM:619995, 1/5)
- HOXB1: facial paresis, hereditary congenital, 3 (OMIM:614744, 3/3)
- TBX6: spondylocostal dysostosis 5 (OMIM:122600, 23/23)
- CBFB: cleidocranial dysplasia 2 (OMIM:620099, 1/7)
- PIGO: hyperphosphatasia with impaired intellectual development syndrome 2 (OMIM:614749, 3/3)
- CAPN15: oculogastrointestinal-neurodevelopmental syndrome (OMIM:619318, 5/5)
- RAB18 (RAB18, member RAS oncogene family): Warburg micro syndrome 3 (OMIM:614222, 12/12)
- DNMBP: cataract 48 (OMIM:618415, 12/12)
- AKT2: hypoinsulinemic hypoglycemia and body hemihypertrophy (OMIM:240900, 1/3)
- SLC26A2: diastrophic dysplasia (OMIM:222600, 12/12); achondrogenesis type IB (OMIM:600972)
- SAMHD1: Aicardi-Goutieres syndrome 5 (OMIM:612952, 1/16)
- ATP1A3: developmental and epileptic encephalopathy 99 (OMIM:619606, 5/16)
- CTCF: CTCF-related neurodevelopmental disorder (OMIM:615502, 4/4)
- MDFIC: lymphatic malformation 12 (OMIM:620014, 2/7)
- CCDC28B: Bardet-Biedl syndrome 1 (OMIM:209900, 4/4)
- TSEN54: pontocerebellar hypoplasia type 4 (OMIM:225753, 4/4); pontocerebellar hypoplasia type 5 (OMIM:610204); pontocerebellar hypoplasia type 2A (OMIM:277470)
- MAP3K20: split-foot malformation-mesoaxial polydactyly syndrome (OMIM:616890, 5/5)
- COL4A6: hearing loss, X-linked 6 (OMIM:300914, 4/4)
- PLEC (plectin): epidermolysis bullosa simplex 5B, with muscular dystrophy (OMIM:226670, 6/6); junctional epidermolysis bullosa with pyloric atresia (OMIM:226730, 2/2)
- CRELD1: atrioventricular septal defect, susceptibility to, 2 (OMIM:606217, 3/3)
- BBS9: Bardet-Biedl syndrome 9 (OMIM:615986, 2/2)
- KIF1A (kinesin family member 1A): neuropathy, hereditary sensory, type 2C (OMIM:614213, 1/8)
- PPIP5K2: hearing loss, autosomal recessive 100 (OMIM:618422, 12/12)
- CDC40 (cell division cycle 40): pontocerebellar hypoplasia, type 15 (OMIM:619302, 9/9)
- FYCO1: cataract 18 (OMIM:610019)
- ATOH1: hearing loss, autosomal dominant 89 (OMIM:620284)
- LSS: cataract 44 (OMIM:616509, 4/4); hypotrichosis 14 (OMIM:618275, 2/2); alopecia-intellectual disability syndrome 4 (OMIM:618840, 10/11)
- LHFPL5: autosomal recessive nonsyndromic hearing loss 67 (OMIM:610265, 13/13)
- TCOF1: Treacher Collins syndrome 1 (OMIM:154500, 14/14)
- SPTAN1: spastic paraplegia 91, autosomal dominant, with or without cerebellar ataxia (OMIM:620538, 4/22); DEVELOPMENTAL DELAY WITH OR WITHOUT EPILEPSY (OMIM:620540, 1/14)
- LIPH: hypotrichosis 7 (OMIM:604379, 3/3)
- PRKD1: congenital heart defects and ectodermal dysplasia (OMIM:617364, 3/3)
- GP9: Bernard-Soulier syndrome (OMIM:231200, 1/1)
- CRYBB1: cataract 17 multiple types (OMIM:611544, 8/8)
- POMP: proteasome-associated autoinflammatory syndrome 2 (OMIM:618048, 1/1)
- MARS2: combined oxidative phosphorylation defect type 25 (OMIM:616430, 2/2)
- EXOSC3: pontocerebellar hypoplasia type 1B (OMIM:614678)
- DNA2: Seckel syndrome 8 (OMIM:615807, 2/2)
- PMM2: PMM2-congenital disorder of glycosylation (OMIM:212065, 1/3)
- TBC1D23: pontocerebellar hypoplasia, type 11 (OMIM:617695, 1/7)
- TRMT10A: microcephaly, short stature, and impaired glucose metabolism 1 (OMIM:616033, 3/3)
- ALOXE3: autosomal recessive congenital ichthyosis 3 (OMIM:606545, 8/8); autosomal recessive congenital ichthyosis 2 (OMIM:242100, 10/10)
- AGK: cataract 38 (OMIM:614691, 3/3)
- AP3B1: Hermansky-Pudlak syndrome 2 (OMIM:608233)
- COL11A2: fibrochondrogenesis 2 (OMIM:614524, 2/2); otospondylomegaepiphyseal dysplasia, autosomal recessive (OMIM:215150, 3/3)
- C1QBP: combined oxidative phosphorylation deficiency 33 (OMIM:617713, 1/4)
- KATNB1 (katanin regulatory subunit B1): lissencephaly 6 with microcephaly (OMIM:616212, 5/5)
- MRPS16: combined oxidative phosphorylation defect type 2 (OMIM:610498, 1/1)
- MEGF10: MEGF10-related myopathy (OMIM:614399, 5/10); congenital myopathy 10B (OMIM:620249, 1/1)
- RAD51C: Fanconi anemia complementation group O (OMIM:613390, 3/3)
- CEP120: short-rib thoracic dysplasia 13 with or without polydactyly (OMIM:616300, 2/2)
- SLC35A3: autism spectrum disorder - epilepsy - arthrogryposis syndrome (OMIM:615553, 8/8)
- GFRA1: renal hypodysplasia/aplasia 4 (OMIM:619887, 2/2)
- HDAC9: auriculocondylar syndrome 4 (OMIM:620457, 10/10)
- ATOH7: persistent hyperplastic primary vitreous, autosomal recessive (OMIM:221900, 31/31)
- HERC2 (HECT and RLD domain containing E3 ubiquitin protein ligase 2): Prader-Willi syndrome (OMIM:176270, 98/244)
- CCDC39 (coiled-coil domain 39 molecular ruler complex subunit): primary ciliary dyskinesia 14 (OMIM:613807, 2/11)
- ADCY6: lethal congenital contracture syndrome 8 (OMIM:616287, 1/1)
- IGF1: growth delay due to insulin-like growth factor type 1 deficiency (OMIM:608747, 1/1)
- CRYBB3: cataract 22 multiple types (OMIM:609741, 6/6)
- CASK: anemia, nonspherocytic hemolytic, due to G6PD deficiency (OMIM:300908, 3/19)
- TRIM36: anencephaly 1 (OMIM:206500)
- GNE: thrombocytopenia 12 with or without myopathy (OMIM:620757, 2/2)
- LIFR: Stüve-Wiedemann syndrome 1 (OMIM:601559, 12/12)
- FBLN5 (fibulin 5): cutis laxa, autosomal recessive, type 1A (OMIM:219100, 1/1)
- HAAO (3-hydroxyanthranilate 3,4-dioxygenase): vertebral, cardiac, renal, and limb defects syndrome 1 (OMIM:617660, 2/2)
- ZMPSTE24: restrictive dermopathy 1 (OMIM:275210, 7/7)
- ZNF148: global developmental delay, absent or hypoplastic corpus callosum, and dysmorphic facies (OMIM:617260, 4/4)
- ERCC6: Cockayne syndrome type 2 (OMIM:133540, 7/18); cerebrooculofacioskeletal syndrome 1 (OMIM:214150, 3/3)
- CEP135: microcephaly 8, primary, autosomal recessive (OMIM:614673, 2/2)
- NDUFAF4: mitochondrial complex I deficiency, nuclear type 15 (OMIM:618237, 9/9)
- TRAPPC12: early-onset progressive encephalopathy-hearing loss-pons hypoplasia-brain atrophy syndrome (OMIM:617669, 2/3)
- RPGRIP1L: Meckel syndrome, type 5 (OMIM:611561, 3/3)
- SDR9C7: ichthyosis, congenital, autosomal recessive 13 (OMIM:617574)
- DMRT2: spondylocostal dysostosis 7 (OMIM:621523, 1/1)
- SLC25A4: mitochondrial DNA depletion syndrome 12A (cardiomyopathic type), autosomal dominant (OMIM:617184, 7/7)
- HPGD: hypertrophic osteoarthropathy, primary, autosomal recessive, 1 (OMIM:259100); isolated congenital digital clubbing (OMIM:119900)
- C2orf69: combined oxidative phosphorylation deficiency 53 (OMIM:619423, 2/10)
- ARX: developmental and epileptic encephalopathy, 1 (OMIM:308350, 1/1)
- SPTBN4: neurodevelopmental disorder with hypotonia, neuropathy, and deafness (OMIM:617519, 2/5)
- OTOGL: autosomal recessive nonsyndromic hearing loss 84B (OMIM:614944, 3/3)
- TFAP2B: patent ductus arteriosus 2 (OMIM:617035, 6/6)
- BBS1 (Bardet-Biedl syndrome 1): Bardet-Biedl syndrome 1 (OMIM:209900, 4/4)
- WSB2: Luo-Agrawal neurodevelopmental syndrome (OMIM:621552, 1/5)
- KCNE1: Jervell and Lange-Nielsen syndrome 2 (OMIM:612347, 1/1)
- UROS: congenital erythropoietic porphyria (OMIM:263700, 2/2)
- WDR62: microcephaly 2, primary, autosomal recessive, with or without cortical malformations (OMIM:604317, 29/29)
- POLR1A: leukodystrophy, hypomyelinating, 27 (OMIM:620675, 3/4); acrofacial dysostosis Cincinnati type (OMIM:616462, 15/20)
- ABCA12: autosomal recessive congenital ichthyosis 4A (OMIM:601277, 15/15); autosomal recessive congenital ichthyosis 4B (OMIM:242500, 12/12)
- PRUNE1: neurodevelopmental disorder with microcephaly, hypotonia, and variable brain anomalies (OMIM:617481)
- HIVEP2: intellectual developmental disorder, autosomal dominant 43 (OMIM:616977, 2/3)
- F2: congenital prothrombin deficiency (OMIM:613679)
- NALCN: hypotonia, infantile, with psychomotor retardation and characteristic facies 1 (OMIM:615419, 2/2); congenital contractures of the limbs and face, hypotonia, and developmental delay (OMIM:616266, 14/14)
- CHAT: congenital myasthenic syndrome 6 (OMIM:254210, 20/20)
- CENPF: Stromme syndrome (OMIM:243605)
- DCHS1: van Maldergem syndrome 1 (OMIM:601390, 4/4)
- KRAS: cardiofaciocutaneous syndrome 1 (OMIM:115150, 27/27); oculoectodermal syndrome (OMIM:600268, 2/2); Noonan syndrome 3 (OMIM:609942, 2/2)
- COX5A: mitochondrial complex IV deficiency, nuclear type 20 (OMIM:619064, 1/2)
- DVL1: autosomal dominant Robinow syndrome 2 (OMIM:616331, 19/20); autosomal dominant Robinow syndrome 1 (OMIM:180700, 6/6)
- RHOA: ectodermal dysplasia with facial dysmorphism and acral, ocular, and brain anomalies (OMIM:618727)
- EDN3: Hirschsprung disease, susceptibility to, 4 (OMIM:613712, 2/2)
- PEX5: rhizomelic chondrodysplasia punctata type 5 (OMIM:616716, 4/4)
- ERCC2: cerebrooculofacioskeletal syndrome 2 (OMIM:610756, 1/1)
- SPINK5: Netherton syndrome (OMIM:256500, 68/68)
- SLC5A7: congenital myasthenic syndrome 20 (OMIM:617143, 4/5)
- SPI1 (Spi-1 proto-oncogene): agammaglobulinemia 10, autosomal dominant (OMIM:619707, 5/5)
- COL7A1 (collagen type VII alpha 1 chain): recessive dystrophic epidermolysis bullosa (OMIM:226600); epidermolysis bullosa with congenital localized absence of skin and deformity of nails (OMIM:132000); generalized dominant dystrophic epidermolysis bullosa (OMIM:131750, 12/14)
- DHH: 46,XY gonadal dysgenesis-motor and sensory neuropathy syndrome (OMIM:607080)
- NECAP1: developmental and epileptic encephalopathy, 21 (OMIM:615833, 4/4)
- ACTA2: multisystemic smooth muscle dysfunction syndrome (OMIM:613834, 5/5)
- GNPAT: rhizomelic chondrodysplasia punctata type 2 (OMIM:222765, 1/1)
- DONSON: Meier-Gorlin syndrome 10 (OMIM:621528, 2/2); microcephaly, short stature, and limb abnormalities (OMIM:617604); microcephaly-micromelia syndrome (OMIM:251230)
- ATP2B1: intellectual developmental disorder, autosomal dominant 66 (OMIM:619910, 1/12)
- FLNA: otopalatodigital syndrome type 2 (OMIM:304120, 1/1)
- LAMB2: LAMB2-related infantile-onset nephrotic syndrome (OMIM:614199, 4/13); Pierson syndrome (OMIM:609049, 4/4)
- FIBP: tall stature-intellectual disability-renal anomalies syndrome (OMIM:617107, 1/1)
- UBE2T: Fanconi anemia complementation group T (OMIM:616435, 2/2)
- GJB2 (gap junction protein beta 2): ichthyosis, hystrix-like, with hearing loss (OMIM:602540, 1/1); Bart-Pumphrey syndrome (OMIM:149200, 4/4)
- SLC26A4: autosomal recessive nonsyndromic hearing loss 4 (OMIM:600791, 10/10)
- TMCO1: craniofacial dysmorphism, skeletal anomalies, and impaired intellectual development 1 (OMIM:213980, 11/11)
- EGFR: inflammatory skin and bowel disease, neonatal, 2 (OMIM:616069, 1/1)
- DSTYK: congenital anomalies of kidney and urinary tract 1 (OMIM:610805)
- MC2R: glucocorticoid deficiency 1 (OMIM:202200, 1/1)
- KITLG: Waardenburg syndrome 2F (OMIM:619947, 1/1)
- TTC5 (tetratricopeptide repeat domain 5): neurodevelopmental disorder with cerebral atrophy and variable facial dysmorphism (OMIM:619244, 11/11)
- XYLT2 (xylosyltransferase 2): spondylo-ocular syndrome (OMIM:605822, 2/2)
- PDGFRB: acroosteolysis-keloid-like lesions-premature aging syndrome (OMIM:601812, 1/4)
- SELENON: rigid spine muscular dystrophy 1 (OMIM:602771, 3/17)
- CYP4F22: autosomal recessive congenital ichthyosis 5 (OMIM:604777, 5/5)
- AMHR2: persistent Mullerian duct syndrome (OMIM:261550, 2/2)
- EIF5A: Faundes-Banka syndrome (OMIM:619376, 4/7)
- SIN3A: chromosome 15q24 deletion syndrome (OMIM:613406, 2/11)
- TXNDC15: meckel syndrome 14 (OMIM:619879, 4/4)
- CLCN7: hypopigmentation, organomegaly, and delayed myelination and development (OMIM:618541, 2/2)
- POMGNT2 (protein O-linked mannose N-acetylglucosaminyltransferase 2 (beta 1,4-)): muscular dystrophy-dystroglycanopathy (congenital with brain and eye anomalies), type a, 8 (OMIM:614830, 6/6)
- EBP: X-linked chondrodysplasia punctata 2 (OMIM:302960)
- ALX4: parietal foramina 2 (OMIM:609597, 6/6); frontonasal dysplasia with alopecia and genital anomaly (OMIM:613451, 1/2)
- SC5D: lathosterolosis (OMIM:607330, 2/3)
- UNC13A (unc-13 homolog A): neurodevelopmental disorder with speech delay, movement abnormalities, and seizures (OMIM:621456, 1/7); neurodevelopmental disorder with hypotonia, epilepsy, and absent speech (OMIM:621455, 1/1)
- JUP: Naxos disease (OMIM:601214, 1/1)
- NUDT2: intellectual developmental disorder with or without peripheral neuropathy (OMIM:619844, 5/5)
- TGFBR2: Loeys-Dietz syndrome 2 (OMIM:610168, 2/3)
- CDT1: Meier-Gorlin syndrome 4 (OMIM:613804, 7/7)
- RAG2: Omenn syndrome (OMIM:603554, 2/2)
- HRAS (HRas proto-oncogene, GTPase): large congenital melanocytic nevus (OMIM:137550)
- ADAMTS2: Ehlers-Danlos syndrome, dermatosparaxis type (OMIM:225410, 3/4)
- TUBGCP4: microcephaly and chorioretinopathy 3 (OMIM:616335)
- CDH11: Elsahy-Waters syndrome (OMIM:211380, 1/1); Teebi hypertelorism syndrome 2 (OMIM:619736, 19/19)
- CERS3: autosomal recessive congenital ichthyosis 9 (OMIM:615023, 6/6)
- PLK4: microcephaly and chorioretinopathy 2 (OMIM:616171)
- XRCC2: Fanconi anemia complementation group U (OMIM:617247, 1/1)
- HPDL: neurodevelopmental disorder with progressive spasticity and brain white matter abnormalities (OMIM:619026, 2/12)
- RERE: neurodevelopmental disorder with or without anomalies of the brain, eye, or heart (OMIM:616975, 6/8)
- CDCA7: immunodeficiency-centromeric instability-facial anomalies syndrome 3 (OMIM:616910)
- TWIST2: Barber-Say syndrome (OMIM:209885, 12/12); ablepharon macrostomia syndrome (OMIM:200110, 9/10)
- BLTP1: Alkuraya-Kucinskas syndrome (OMIM:617822)
- TRIP4: congenital muscular dystrophy-respiratory failure-skin abnormalities-joint hyperlaxity syndrome (OMIM:617066, 3/4); spinal muscular atrophy with congenital bone fractures 1 (OMIM:616866)
- SCO2: cardioencephalomyopathy, fatal infantile, due to cytochrome c oxidase deficiency 1 (OMIM:604377, 9/15)
- SMAD6: aortic valve disease 2 (OMIM:614823, 1/1)
- DPH1: developmental delay with short stature, dysmorphic facial features, and sparse hair 1 (OMIM:616901, 8/8)
- SLITRK6: high myopia-sensorineural deafness syndrome (OMIM:221200, 1/7)
- RNF113A: trichothiodystrophy 5, nonphotosensitive (OMIM:300953, 2/2)
- GATA5: congenital heart defects, multiple types, 5 (OMIM:617912, 10/10)
- HES7 (hes family bHLH transcription factor 7): spondylocostal dysostosis 4, autosomal recessive (OMIM:613686, 3/3)
- CCND2 (cyclin D2): megalencephaly-polymicrogyria-polydactyly-hydrocephalus syndrome 3 (OMIM:615938)
- CSPP1: Joubert syndrome 21 (OMIM:615636)
- RRP7A: microcephaly 28, primary, autosomal recessive (OMIM:619453, 8/8)
- FZD6 (frizzled class receptor 6): nonsyndromic congenital nail disorder 1 (OMIM:161050, 3/3)
- AP1B1: ichthyosiform erythroderma, corneal involvement, and hearing loss (OMIM:242150, 3/3)
- LRTOMT: autosomal recessive nonsyndromic hearing loss 63 (OMIM:611451, 8/8)
- GSX2: diencephalic-mesencephalic junction dysplasia syndrome 2 (OMIM:618646)
- MAP2K2: cardiofaciocutaneous syndrome 1 (OMIM:115150, 27/27)
- ITGB4: epidermolysis bullosa, junctional 5A, intermediate (OMIM:619816, 2/2); junctional epidermolysis bullosa with pyloric atresia (OMIM:226730, 2/2)
- ZIC3: heterotaxy, visceral, 1, X-linked (OMIM:306955, 11/11)
- TMEM231: Joubert syndrome 20 (OMIM:614970, 3/3); Meckel syndrome 11 (OMIM:615397, 1/1)
- ATP6V1E1: autosomal recessive cutis laxa type 2C (OMIM:617402, 6/6)
- ALOX12B: autosomal recessive congenital ichthyosis 2 (OMIM:242100, 10/10)
- ORC1: Meier-Gorlin syndrome 1 (OMIM:224690, 4/4)
- PRKAG2: lethal congenital glycogen storage disease of heart (OMIM:261740, 1/5)
- FTH1: neurodegeneration with brain iron accumulation 9 (OMIM:620669, 1/5)
- PDE6D: Joubert syndrome 22 (OMIM:615665, 1/1)
- GAS2: hearing loss, autosomal recessive 125 (OMIM:620877, 2/4)
- GDNF: Hirschsprung disease, susceptibility to, 3 (OMIM:613711, 2/2)
- EXT2: seizures-scoliosis-macrocephaly syndrome (OMIM:616682, 2/4)
- TXN2: combined oxidative phosphorylation deficiency 29 (OMIM:616811)
- PPP3CA: arthrogryposis, cleft palate, craniosynostosis, and impaired intellectual development (OMIM:618265, 1/2); developmental and epileptic encephalopathy 91 (OMIM:617711, 1/6)
- MATN3: spondyloepimetaphyseal dysplasia, matrilin-3 type (OMIM:608728, 1/5)
- FIG4: Yunis-Varon syndrome (OMIM:216340, 3/3); bilateral parasagittal parieto-occipital polymicrogyria (OMIM:612691, 2/6)
- DPM2: congenital muscular dystrophy with intellectual disability and severe epilepsy (OMIM:615042)
- CDC45: Meier-Gorlin syndrome 7 (OMIM:617063)
- ATP11C: X-linked congenital hemolytic anemia (OMIM:301015)
- SEC23A: craniolenticulosutural dysplasia (OMIM:607812, 4/4)
- LRP4: congenital myasthenic syndrome 17 (OMIM:616304, 1/1); Cenani-Lenz syndactyly syndrome (OMIM:212780, 12/12)
- KCNJ6: Keppen-Lubinsky syndrome (OMIM:614098, 3/3)
- HOXA13: hand-foot-genital syndrome (OMIM:140000, 4/4)
- AP3B2 (adaptor related protein complex 3 subunit beta 2): developmental and epileptic encephalopathy, 48 (OMIM:617276, 3/9)
- CLMP: congenital short bowel syndrome, autosomal recessive (OMIM:615237, 1/2)
- ZIC2: holoprosencephaly 5 (OMIM:609637, 2/2)
- CDC14A: autosomal recessive nonsyndromic hearing loss 32 (OMIM:608653, 7/7)
- SNF8: developmental and epileptic encephalopathy 115 (OMIM:620783, 4/4)
- NKX3-2: spondylo-megaepiphyseal-metaphyseal dysplasia (OMIM:613330, 3/3)
- POGZ: intellectual disability-microcephaly-strabismus-behavioral abnormalities syndrome (OMIM:616364, 2/18)
- CST6: ectodermal dysplasia 15, hypohidrotic/hair type (OMIM:618535, 2/2)
- ITGA3: epidermolysis bullosa, junctional 7, with interstitial lung disease and nephrotic syndrome (OMIM:614748, 1/3)
- NKX2-5: Ventricular Septal Defect 3 (OMIM:614432, 5/5); Hypoplastic Left Heart Syndrome 2 (OMIM:614435, 1/1)
- DLX5: split hand-foot malformation 1 with sensorineural hearing loss (OMIM:220600, 2/2)
- COX6A2: mitochondrial complex IV deficiency, nuclear type 18 (OMIM:619062, 1/2)
- ECEL1: distal arthrogryposis type 5D (OMIM:615065, 10/10)
- NEDD4L: periventricular nodular heterotopia 7 (OMIM:617201, 5/7)
- COL13A1: congenital myasthenic syndrome 19 (OMIM:616720, 3/3)
- RPL27: Diamond-Blackfan anemia 16 (OMIM:617408, 1/1)
- MKKS: Bardet-Biedl syndrome 6 (OMIM:605231, 7/7)
- DBH: orthostatic hypotension 1 (OMIM:223360, 6/6)
- GLS: developmental and epileptic encephalopathy, 71 (OMIM:618328, 4/4)
- PORCN: focal dermal hypoplasia (OMIM:305600, 1/1)
- ZBTB7A: macrocephaly, neurodevelopmental delay, lymphoid hyperplasia, and persistent fetal hemoglobin (OMIM:619769, 1/1)
- ELP2: intellectual developmental disorder, autosomal recessive 58 (OMIM:617270)
- GSC: short stature-auditory canal atresia-mandibular hypoplasia-skeletal anomalies syndrome (OMIM:602471, 4/4)
- GDF3: isolated microphthalmia 7 (OMIM:613704)
- IFT56: biliary, renal, neurologic, and skeletal syndrome (OMIM:619534, 4/6)
- NBN: Nijmegen breakage syndrome (OMIM:251260, 11/11)
- EPS8: autosomal recessive nonsyndromic hearing loss 102 (OMIM:615974)
- SCN5A: sick sinus syndrome 1 (OMIM:608567)
- ABCD4: methylmalonic acidemia with homocystinuria, type cblJ (OMIM:614857, 1/2)
